GO term: microtubule plus-end binding
Species: Gallus gallus
Database: Gene Ontology annotations
Description: Binding to the plus end of a microtubule.
Identifier: GO:0051010
Parent terms: is a microtubule binding
Aspect: molecular function
Evidence codes: IBA biological aspect of ancestor; IEA electronic annotation; ISS sequence or structural similarity

Genes annotated directly (2):
- CLIP2 (CAP-GLY domain containing linker protein 2): enables, IBA; IEA
- MAPRE1 (microtubule associated protein RP/EB family member 1): enables, ISS; IEA

Genes annotated directly: enables, IEA (4):
KIF18A, CKAP5, APC, NUMA1

Genes annotated directly: enables, IBA (4):
CLIP1, CLIP4, MAPRE2, MAPRE3
